# IgE binding

Organism: Xenopus tropicalis
Source: Gene Ontology annotations
Aspect: molecular function
Evidence codes: IBA biological aspect of ancestor

Binding to an immunoglobulin of the IgE isotype.

Genes annotated directly (3):
- lgals3 (lectin, galactoside-binding, soluble, 3): enables, IBA
- LOC100496148 (galectin-4): enables, IBA
- LOC116406955 (galectin-3-like): enables, IBA

Identifier: GO:0019863
Parent terms: is a immunoglobulin binding
